Set: MP_INCREASED_WHITE_FAT_CELL_NUMBER
Species: Mus musculus
Database: MSigDB 2026.2.Mm, Mammalian Phenotype Ontology
Description: increase in the number of fat cells with light coloration and few mitochondria
Exact source: MP:0009130

Members (10):
Cdkn1b Creb3 Maf1 Ncor2 Agtr2 Cdkn1a Il11 Lep Apmap Esr1
